Gene set: abnormal white adipose tissue physiology
Species: Mus musculus (genes given as human orthologs)
Database: Harmonizome dataset MPO Gene-Phenotype Associations
Description: any functional anomaly in the connective tissue consisting of fat-storing cells and arranged in lobular groups or along minor blood vessels (Mammalian Phenotype Ontology, MP_0005670)
Link: http://www.informatics.jax.org/searches/Phat.cgi?id=MP:0005670
Set type: phenotype
Association: gene-phenotype associations from phenotyping studies of knockout mice
Measurement: association by various assays depending on phenotype

Genes (14):
- PPARG (peroxisome proliferator activated receptor gamma)
- SAT1 (spermidine/spermine N1-acetyltransferase 1)
- DBI (diazepam binding inhibitor, acyl-CoA binding protein)
- AQP7 (aquaporin 7)
- EIF4EBP1 (eukaryotic translation initiation factor 4E binding protein 1)
- NCOR2 (nuclear receptor corepressor 2)
- PCK1 (phosphoenolpyruvate carboxykinase 1)
- LPIN1 (lipin 1)
- LIPE (lipase E, hormone sensitive type)
- G0S2 (G0/G1 switch 2)
- SORBS1 (sorbin and SH3 domain containing 1)
- LGALS12 (galectin 12)
- CRTC3 (CREB regulated transcription coactivator 3)
- NR2C2 (nuclear receptor subfamily 2 group C member 2)
